# cellular response to manganese ion

Organism: Homo sapiens
Source: Gene Ontology annotations
Aspect: biological process
Evidence codes: IEA electronic annotation; IMP mutant phenotype; ISS sequence or structural similarity; TAS traceable author statement

Any process that results in a change in state or activity of a cell (in terms of movement, secretion, enzyme production, gene expression, etc.) as a result of a manganese ion stimulus.

Genes annotated directly (7):
- ATP13A2 (ATPase cation transporting 13A2): involved in, IMP PMID:22285144; TAS PMID:23628791; TAS PMID:26392192
- LRRK2 (leucine rich repeat kinase 2): involved in, IMP PMID:23628791
- PRKN (parkin RBR E3 ubiquitin protein ligase): involved in, TAS PMID:23628791; IEA
- BACE1 (beta-secretase 1): involved in, IEA
- HSP90B1 (heat shock protein 90 beta family member 1): involved in, IEA
- SLFN14 (schlafen family member 14): involved in, ISS
- APP (amyloid beta precursor protein): involved in, IEA

Further genes annotated to more specific terms (3):
- ATF4 (activating transcription factor 4)
- EIF2AK3 (eukaryotic translation initiation factor 2 alpha kinase 3)
- EIF2S1 (eukaryotic translation initiation factor 2 subunit alpha)

Identifier: GO:0071287
Synonyms: cellular response to manganese
Parent terms: is a response to manganese ion; is a cellular response to metal ion
Child terms with annotated genes: response to manganese-induced endoplasmic reticulum stress (3)
